# 5,7-dimethoxy-3-(pyridin-4-yl)quinoline

Organism: Homo sapiens
Source: DSigDB
Evidence: PubChem bioassay activity

Targets (2):
- TDP1 (tyrosyl-DNA phosphodiesterase 1): Potency 23.715 uM; Potency 26.6086 uM
- CYP1A2 (cytochrome P450 family 1 subfamily A member 2)
